# immune response-activating cell surface receptor signaling pathway

Organism: Homo sapiens
Source: miEAA, miRPathDB GO Biological process mature

microRNAs (19):
hsa-miR-224-5p, hsa-miR-99b-3p, hsa-miR-21-5p, hsa-miR-132-3p, hsa-miR-200c-3p, hsa-miR-497-5p, hsa-miR-199a-5p, hsa-miR-429, hsa-miR-148a-3p, hsa-miR-331-3p, hsa-miR-139-5p, hsa-miR-200b-3p, hsa-miR-451a, hsa-miR-15a-5p, hsa-miR-195-5p, hsa-miR-15b-5p, hsa-miR-155-5p, hsa-miR-668-3p, hsa-miR-126-3p
